Regulator (lncRNA or gene): LOC550643
Species: Homo sapiens
Database: LncTarD

Negatively regulated targets (1):
- miR-125b-2-3p: Breast cancer, transcriptional regulation, prognosis;cell growth(+);cell invasion(+); PMID 34354991
